Therapeutic Target Database, clinical trial target

Drugs by highest clinical status
Phase 3: Avalotcagene ontaparvovec
Phase 2: ARCT-810
Phase 1/2: DTX301

Function: Catalyzes the second step of the urea cycle, the condensation of carbamoyl phosphate with L-ornithine to form L-citrulline. The urea cycle ensures the detoxification of ammonia by converting it to urea for excretion.
EC number: EC 2.1.3.3
Synonyms: OTCase; Ornithine carbamoyltransferase, mitochondrial
Gene: OTC
Target: Ornithine transcarbamylase (OTC)
